Organism: Rattus norvegicus
Source: Alliance of Genome Resources disease annotations
Evidence codes: IEA electronic annotation

Associated genes (2):
- Anxa1 (annexin A1): marker via orthology, IEA based on ANXA1 (Hsa)
- Pik3ca (phosphatidylinositol-4,5-bisphosphate 3-kinase, catalytic subunit alpha): implicated via orthology, IEA based on PIK3CA (Hsa)

Disease: seborrheic keratosis
Benign eccrine poromas that present as multiple oval, brown-to-black plaques, located mostly on the chest and back. The age of onset is usually in the fourth or fifth decade.
Identifier: DOID:6498
Synonyms: keratosis seborrheica; seborrheic keratoses
Parent terms: is a keratosis; is a acanthoma; is a skin benign neoplasm
